Transcription factor: ZNF451 (zinc finger protein 451)
Species: Homo sapiens
Database: ChEA3, GTEx co-expression library
Content: the 300 genes whose expression follows the factor's most closely across GTEx samples

Co-expressed genes (300):
ARID4B, ZMYM2, S100PBP, FAM76B, THOC1, BBIP1, MTF2, CEP57, ZNF596, G2E3, CEP295, SRSF11, PMS1, TASOR, RANBP17, C2orf92, ZNF43, MALINC1, RBBP6, BBX, DONSON, ZNF567, APPBP2, DMTF1, ZNF709,
USPL1, ZNF546, UBTD2, HNRNPA2B1, SUGP2, CEP43, ANKRD36, KPNA5, CCDC180, CCDC66, PAXBP1, ZNF100, ATXN2L, PJVK, USP44, SPATA7, NASP, CRAMP1, POLR1HASP, RNF138, CEP85L, ASXL1, ZNF607, HAUS6, ALMS1,
YTHDC2, TMF1, SNX14, CNTRL, CCDC82, TRIM33, CEP162, SENP5, TDRD6, DDHD1, NKTR, USP42, CATSPER2, GPBP1, CEP164, MEX3C, POLK, UPF3A, SPATA6, PABPN1, PIAS2, ZC3H14, IFT88, MDC1, C18orf54,
ERICH6B, SPATA20, HLTF, ZNF609, KIAA1586, LMBR1L, ZNF19, ZNF483, EP400P1, ZNF638, TPP2, ARID2, CEP95, LEKR1, UBL4A, SETX, ZFP30, RAB1B, PACRGL, ZMYM4, EDRF1, ZFAND4, EXTL3-AS1, ZNF529, BAZ2B,
CCDC171, ADNP-AS1, ZCCHC14, ZNF829, ZBTB45, ZNF599, POLI, WDR90, CEP290, SCAND3, APH1B, WDR48, ZNF677, AGBL3, ZNF226, CIBAR1, GRK4, DNHD1, TEX56P, SRRT, HAUS3, DNAH14, LENG8, TSR3, METTL14,
RBM26, TSGA10, NR2C1, RBM25, ZIM2, MGA, CATSPERE, BRD8, PRC1-AS1, SYCE2, DXO, RNF32, CYP51A1-AS1, ZNF175, ZNF525, TPTE2, SPMIP4, AHCTF1, C16orf86, ERMARD, U2SURP, ZFP91, POMT1, ATF2, DRC5,
RFPL3S, SMARCA5, ROCK1P1, IFT74, AGO3, DBF4, CCNT2, HNRNPA3, TTC23L, SECISBP2, ZSCAN29, CCDC124, ZNF85, ZSCAN12, ZNF160, RNF38, PCM1, CCDC7, KIZ-AS1, RAD17, STK36, CTDSPL2, POGZ, WBP2NL, MROH7,
CARF, MEIOC, DDX20, BAZ2A, LRRIQ3, EIF3K, ZNF569, ODF2, ZSCAN9, TMEM250, GPR135, IQUB, CCDC183, CEP170, ZNF518A, GMPS, EFCAB6, RGS22, NEDD8, TTC21A, TTLL5, C11orf65, BRD2, ZNF236, ZNF23,
LINC01539, TPR, LCA5L, TUBE1, TNKS, DEUP1, ZNF876P, TEKT3, ZBTB20, SETD5, LEMD1, SENP6, AURKC, MNS1, SLC9B1, MEX3B, JHY, HEATR4, BPTF, CATSPERT, EID3, IQCH, SPATA21, ANKRD42, ZNF610,
TBP, SCML1, ABCA17P, ZGRF1, CEP44, PWRN1, LUC7L3, ZNF177, TP53TG5, RBBP4, ANKAR, SPATA3-AS1, C10orf88, EP400, EWSR1, HSF2BP, SPDYA, KLHL10, GPATCH2L, TCERG1, SIRT1, ZC3H11D, NUP155, RGPD3, DNAJC5B,
MAP3K14-AS1, OTUD3, CABYR, SPMIP5, RIBC1, COIL, DBIL5P, TSSK4, STKLD1, ZNF473, KASH5, ADAM32, CIMIP2A, ADAM29, PNISR, SLC6A16, UBN2, RNF133, CFAP97D1, DOT1L, OAZ3, PHF1, SAXO5, NT5C1B, CCDC188,
C9orf43, DCAF1, SPATA9, TSC1, CIB4, DCUN1D4, SFPQ, ODAD2, IFT57, BRAF, BTG4, KLF17, TRIM36, ACSBG2, RNF114, CPLANE1, RNF148, CCDC136, LAMTOR2, ANXA11, FBXO24, FAM217A, LINC02125, STPG3, NSUN4
